Organism: Macaca mulatta
Source: Gene Ontology annotations
Aspect: biological process
Evidence codes: IEA electronic annotation

Genes annotated directly: involved in, IEA (27):
PRKN, MAVS, IMMP2L, MFF, MTCH2, TSPO, FKBP8, HK1, TOMM40, TOMM5, RNF186, RALA, PIN1, EIF2AK1, DDIT3, MARCHF5, SARM1, DNAJA1, FBXO7, BCAP31, AIP, PINK1, ISG15, TRABD, SAMM50,
HK2, AKT1

Further genes annotated to more specific terms (34):
GRPEL2, ROMO1, HSPA4, COX18, TIMM44, TOMM40L, DNAJC19, TOMM20, TIMM17B, MAIP1, TMEM126A, LOC717595, A0A5F8A0I8, H9H2V1, TIMM50, TIMM23, TOMM22, MTCH1, TOMM70, BCS1L, TOMM20L, TOMM7, GRPEL1, MOAP1, TIMM17A,
HSP90AA1, TOMM34, F7HB91, TIMM21, DNLZ, MTX3, MTX2, DNAJC15, OXA1L

GO term: protein localization to mitochondrion
A process in which a protein is transported to, or maintained in, a location within the mitochondrion.
Identifier: GO:0070585
Synonyms: protein localisation in mitochondrion; protein localization in mitochondrion
Parent terms: is a protein localization to organelle
Child terms with annotated genes: protein import into mitochondrial matrix (25); protein insertion into mitochondrial membrane (14); maintenance of protein location in mitochondrion (5); alpha helical protein insertion into mitochondrial outer membrane (3)
